Disease: developmental and epileptic encephalopathy 80
Species: Xenopus tropicalis
Database: Alliance of Genome Resources disease annotations
Description: A developmental and epileptic encephalopathy characterized by onset in the first year of life of refractory seizures, severe global developmental delay, and defective synthesis of glycosylphosphatidylinositol that has material basis in homozygous or compound heterozygous mutation in the PIGB gene on chromosome 15q21.3.
Identifier: DOID:0112216
Synonyms: DEE80; early infantile epileptic encephalopathy 80; EIEE80; glycophosphatidylinositol biosynthesis defect 20; glycosylphosphatidylinositol biosynthesis defect 20; GPIBD20
Parent terms: is a early infantile epileptic encephalopathy; is a autosomal recessive disease; is a developmental and epileptic encephalopathy; is a Glycosylphosphatidylinositol Deficiency
Evidence codes: IEA electronic annotation

Associated genes (1):
- pigb (phosphatidylinositol glycan anchor biosynthesis class B): implicated via orthology, IEA based on PIGB (Hsa)
